Organism: Homo sapiens
Source: Probes & Drugs

Targets (10):
- SMN1 (survival of motor neuron 1, telomeric): biochemical pActivity 5.75
- RAB9A (RAB9A, member RAS oncogene family): biochemical pActivity 6.15
- TP53 (tumor protein p53): biochemical pActivity 5.15
- RORC (RAR related orphan receptor C): biochemical pActivity 4.82
- PKM (pyruvate kinase M1/2): biochemical pActivity 4.8
- NFKB2 (nuclear factor kappa B subunit 2): biochemical pActivity 5.87
- RELA (RELA proto-oncogene, NF-kB subunit): biochemical pActivity 5.87
- NFKB1 (nuclear factor kappa B subunit 1): biochemical pActivity 5.87
- NPC1 (NPC intracellular cholesterol transporter 1): biochemical pActivity 6.35
- PHKA2 (phosphorylase kinase regulatory subunit alpha 2): biochemical pActivity 4.6

Compound: WAY-119427
